microRNA set: LINC00116
Species: Homo sapiens
Database: miEAA, NPInter mature

microRNAs (14):
- hsa-miR-876-5p
- hsa-miR-135b-5p
- hsa-miR-18a-3p
- hsa-miR-18b-5p
- hsa-miR-423-5p
- hsa-miR-3064-3p
- hsa-miR-4735-5p
- hsa-miR-34a-3p
- hsa-miR-3184-3p
- hsa-miR-136-3p
- hsa-miR-3167
- hsa-miR-106a-3p
- hsa-miR-129-5p
- hsa-miR-31-5p
